# defense response to Gram-negative bacterium

Organism: Pseudomonas aeruginosa PAO1
Source: Gene Ontology annotations
Aspect: biological process
Evidence codes: IEA electronic annotation

Reactions triggered in response to the presence of a Gram-negative bacterium that act to protect the cell or organism.

Genes annotated directly (1):
- pyoS5 (pyocin S5): involved in, IEA

Identifier: GO:0050829
Synonyms: defence response to Gram-negative bacteria; defence response to Gram-negative bacterium; defense response to Gram-negative bacteria
Parent terms: is a defense response to bacterium
